Organism: Homo sapiens
Source: DSigDB
Evidence: ChEMBL activity

Targets (7):
- BAZ2B (bromodomain adjacent to zinc finger domain 2B): Potency 50118.7 nM
- EHMT2 (euchromatic histone lysine methyltransferase 2): Potency 44668.4 nM
- GAA (alpha glucosidase): Potency 3162.3 nM
- KDM4A (lysine demethylase 4A): Potency 31622.8 nM
- KDM4E (lysine demethylase 4E): Potency 2238.7 nM
- MPI (mannose phosphate isomerase): IC50 30965.0 nM
- RECQL (RecQ like helicase): Potency 28183.8 nM

Compound: Myricitrin
